GOBP_POSITIVE_REGULATION_OF_NERVOUS_SYSTEM_PROCESS
Homo sapiens, MSigDB 2026.2.Hs, GO biological process

positive regulation of nervous system process

Exact source: GO:0031646

Members (39):
ABAT ATPSCKMT CARTPT CDK18 CHRNB4 CST7 DAG1 DICER1 EGR2 ELOVL4 GBA1 GRM5 HCRT IGF1 ITGA2 ITGAX MAG MTNR1B MYRF NCMAP NLGN2 NMU NRDC NTSR1 PARD3
QKI RIMS1 RIMS2 RNF10 RNF220 S100B SOX10 TAC1 TAC4 TENM4 TNFRSF1B TPPP UNC13B ZNF488
